Organism: Caenorhabditis elegans
Source: Alliance of Genome Resources curated wild-type expression

Genes expressed here (1):
- egl-20 (Protein Wnt): (L1 larva Ce, in situ reporter) PMID:30106379

Structure: P11/12L
Postembryonic blast cells for ventral cord motorneurons, ventral hypodermis, vulva, male preanal ganglion; ventral hypodermis in L1.
Identifier: WBbt:0008606
Parent terms: is a ventral cord blast cell
